detection of tumor cell (GO:0002355)
Homo sapiens, miEAA, GO Annotations indirect mature

microRNAs (2):
- hsa-miR-335-5p
- hsa-miR-26b-5p
